# estrogen metabolic process

Organism: Gallus gallus
Source: Gene Ontology annotations
Aspect: biological process
Evidence codes: IBA biological aspect of ancestor; IEA electronic annotation

The chemical reactions and pathways involving estrogens, C18 steroid hormones that can stimulate the development of female sexual characteristics. Also found in plants.

Genes annotated directly (3):
- CHST10 (carbohydrate sulfotransferase 10): involved in, IEA
- CYP1B1 (cytochrome P450 family 1 subfamily B member 1): involved in, IBA; IEA
- LOC121106941 (estradiol 17-beta-dehydrogenase 8-like): involved in, IEA

Genes annotated directly: involved in, IBA (4):
CYP1A2, HSD17B10, CYP1C1, CYP1A1

Further genes annotated to more specific terms (7):
HSD17B1 CYP19A1 RDH8L2 DHRS11 HSD17B7 HSD17B2 HSD17B12

Identifier: GO:0008210
Synonyms: estrogen metabolism; oestrogen metabolic process; oestrogen metabolism
Parent terms: is a steroid metabolic process; is a hormone metabolic process
Child terms with annotated genes: estrogen biosynthetic process (7)
